Dopamine Neurotransmitter Release Cycle
Rattus norvegicus, Reactome, Enrichment Map gene sets

Identifier: R-RNO-212676.1
Note: members projected from human orthologs

Genes (23):
Apba1, Cask, Cplx1, Lin7a, Lin7b, Lin7c, Ppfia1, Ppfia2, Ppfia3, Ppfia4, Rab3a, Rims1, Slc18a2, Snap25, Stx1a, Stxbp1, Syn1, Syn2, Syn3, Syt1, Tspoap1, Unc13b, Vamp2
